Organism: Mus musculus
Source: MSigDB 2026.2.Mm, GO cellular component

Members (47):
Ndufa5, Ndufaf2, Ndufs7, Ndufs8, Ndufb11, Ndufab1, Ndufs5, Ndufa4, Ndufb6, Ndufb11b, Ndufc2, Ndufb8, Ndufa7, mt-Nd5, Ndufv3, mt-Nd4, Ndufb5, mt-Nd1, Ndufs6, Ndufa10, mt-Nd4l, Ndufs4, Ndufa11, Ndufb9, Ndufb2,
mt-Nd6, Ndufb7, Ndufa8, Ndufb3, mt-Nd3, Ndufa9, Ndufs1, Ndufa6, Ndufb1, Ndufa2, Ndufa13, Ndufa12, Ndufa3, Ndufc1, mt-Nd2, Ndufb4, Ndufv2, Ndufv1, Ndufs3, Ndufs2, Ndufb10, Ndufa1

Gene set: GOCC_NADH_DEHYDROGENASE_COMPLEX
NADH dehydrogenase complex
Exact source: GO:0030964
